Organism: Homo sapiens
Source: Alliance of Genome Resources disease annotations
Evidence codes: IAGP association of genotype and phenotype

Associated genes (1):
- PREPL (prolyl endopeptidase like): implicated, IAGP

Disease: congenital myasthenic syndrome 22
A congenital myasthenic syndrome characterized by neonatal hypotonia, neonatal feeding problems, and nasal dysarthria and that has material basis in homozygous or compound heterozygous mutation in the PREPL gene on chromosome 2p21.
Identifier: DOID:0080587
Synonyms: CMS22; PREPL DEFICIENCY
Parent terms: is a autosomal recessive disease; is a congenital myasthenic syndrome
